Disease: infantile hypotonia with psychomotor retardation and characteristic facies-3
Species: Homo sapiens
Database: Alliance of Genome Resources disease annotations
Description: An autosomal recessive intellectual developmental disorder characterized by very poor, if any, psychomotor development, poor speech, inability to walk independently and onset at birth or in early infancy that has material basis in homozygous or compound heterozygous mutation in the TBCK gene on chromosome 4q24.
Identifier: DOID:0060935
Synonyms: IHPRF3; SYNDROMIC INFANTILE ENCEPHALOPATHY; TBCK-RELATED CONDITION; TBCK-RELATED DISORDERS; TBCK-related intellectual disability syndrome
Parent terms: is a autosomal recessive intellectual developmental disorder; is a Infantile Hypotonia with Psychomotor Retardation and Characteristic Facies
Evidence codes: IAGP association of genotype and phenotype

Associated genes (1):
- TBCK (TBC1 domain containing kinase): implicated, IAGP
